Relations of Homo sapiens CREG1 in curated interaction databases, through Pathway Commons

CREG1 interacts with AIRE (IntAct/BioGRID) [PMID 28514442, 33961781]; ATG9A (BioGRID) [PMID 34369648]; CAPN1 (BIND/BioGRID/HPRD) [PMID 12358155]; DLD (BioGRID) [PMID 31536960]; E2F1 (BIND) [PMID 12808131]; E2F4 (BioGRID) [PMID 35253629]; ESR2 (BioGRID) [PMID 29509190]; FBXO2 (BioGRID) [PMID 33961781]; FBXO6 (BioGRID) [PMID 22268729]; GRHPR (BioGRID) [PMID 31536960]; HNRNPA1L2 (BioGRID) [PMID 33961781]; IGF2R (BioGRID/HPRD) [PMID 12934103, 33961781]; KBTBD7 (IntAct/BioGRID) [PMID 28514442, 33961781]; LHPP (BioGRID) [PMID 33961781]; MRM1 (BioGRID) [PMID 33961781]; PCP4 (BioGRID) [PMID 33961781]; PMPCA (BioGRID) [PMID 31536960]; PMPCB (BioGRID) [PMID 31536960]; PTDSS1 (BioGRID) [PMID 33961781]; RB1 (BioGRID/HPRD) [PMID 9710587]; RBL1 (BioGRID/HPRD) [PMID 9710587]; RBL2 (HPRD) [PMID 9710587]; SH2D3A (BioGRID) [PMID 33961781]; ST7 (BioGRID) [PMID 33961781]; TAF1 (BIND) [PMID 12808131].
CREG1 interacts with TBP (BioGRID/HPRD) [PMID 9710587]; TPI1 (BioGRID) [PMID 31536960]; ZBED1 (IntAct/BioGRID) [PMID 28514442, 33961781]; ZRANB1 (BioGRID) [PMID 35944360].